regulation of synapse assembly
Canis lupus familiaris, Gene Ontology annotations

Any process that modulates the frequency, rate or extent of synapse assembly, the aggregation, arrangement and bonding together of a set of components to form a synapse.

Identifier: GO:0051963
Synonyms: regulation of synapse biogenesis; regulation of synaptogenesis
Parent terms: is a regulation of synapse organization; is a regulation of cell junction assembly
Regulates: regulates synapse assembly
Child terms with annotated genes: regulation of synaptic assembly at neuromuscular junction (4); negative regulation of synapse assembly (4); positive regulation of synapse assembly (23); regulation of postsynapse assembly (19); regulation of excitatory synapse assembly (13); regulation of presynapse assembly (15); regulation of inhibitory synapse assembly (3)
Aspect: biological process
Evidence codes: IBA biological aspect of ancestor; IEA electronic annotation

Genes annotated directly (1):
- SRGAP2 (SLIT-ROBO Rho GTPase activating protein 2): involved in, IBA; IEA

Genes annotated directly: involved in, IEA (9):
- GRID2 (glutamate ionotropic receptor delta type subunit 2)
- NTN1 (netrin 1)
- CTNNB1 (catenin beta 1)
- RAP2A (RAP2A, member of RAS oncogene family)
- EPHB2 (EPH receptor B2)
- RAB17 (RAB17, member RAS oncogene family)
- OGT (O-linked N-acetylglucosamine (GlcNAc) transferase)
- ICAM5 (intercellular adhesion molecule 5)
- SETD5 (SET domain containing 5)

Genes annotated directly: involved in, IBA (5):
- ARHGAP4 (Rho GTPase activating protein 4)
- SRGAP3 (SLIT-ROBO Rho GTPase activating protein 3)
- CCDC141 (coiled-coil domain containing 141)
- OPCML (opioid binding protein/cell adhesion molecule like)
- SRGAP1 (SLIT-ROBO Rho GTPase activating protein 1)

Further genes annotated to more specific terms (66):
- ARHGAP33 (Rho GTPase activating protein 33)
- ARHGEF15 (Rho guanine nucleotide exchange factor 15)
- BDNF (brain derived neurotrophic factor)
- CBLN1 (cerebellin 1 precursor)
- CLSTN2 (calsyntenin 2)
- CLSTN3 (calsyntenin 3)
- CPEB3 (cytoplasmic polyadenylation element binding protein 3)
- CUX2 (cut like homeobox 2)
- DOCK10 (dedicator of cytokinesis 10)
- EIF4G1 (eukaryotic translation initiation factor 4 gamma 1)
- EPHA7 (EPH receptor A7)
- EPHB1 (EPH receptor B1)
- EPHB3 (EPH receptor B3)
- FAM107A (family with sequence similarity 107 member A)
- FZD1 (frizzled class receptor 1)
- GHRL (ghrelin and obestatin prepropeptide)
- GNA13 (G protein subunit alpha 13)
- GPC4 (glypican 4)
- IL1RAP (interleukin 1 receptor accessory protein)
- IL1RAPL1 (interleukin 1 receptor accessory protein like 1)
- IL1RAPL2 (interleukin 1 receptor accessory protein like 2)
- IQSEC2 (IQ motif and Sec7 domain ArfGEF 2)
- LHFPL4 (LHFPL tetraspan subfamily member 4)
- LIN7A (lin-7 homolog A, crumbs cell polarity complex component)
- LIN7B (lin-7 homolog B, crumbs cell polarity complex component)
- LIN7C (lin-7 homolog C, crumbs cell polarity complex component)
- LOC479600 (beta-catenin-interacting protein 1)
- LRFN4 (leucine rich repeat and fibronectin type III domain containing 4)
- LRFN5 (leucine rich repeat and fibronectin type III domain containing 5)
- LRP4 (LDL receptor related protein 4)
- LRRC4B (leucine rich repeat containing 4B)
- LRRTM3 (leucine rich repeat transmembrane neuronal 3)
- LRTM2 (leucine rich repeats and transmembrane domains 2)
- MAP1B (microtubule associated protein 1B)
- MDGA1 (MAM domain containing glycosylphosphatidylinositol anchor 1)
- MYCBP2 (MYC binding protein 2)
- NAE1 (NEDD8 activating enzyme E1 subunit 1)
- NECTIN3 (nectin cell adhesion molecule 3)
- NEDD8 (NEDD8 ubiquitin like modifier)
- NEURL1 (neuralized E3 ubiquitin protein ligase 1)
- NLGN1 (neuroligin 1)
- NTNG2 (netrin G2)
- PPP1R9B (protein phosphatase 1 regulatory subunit 9B)
- PRICKLE1 (prickle planar cell polarity protein 1)
- PTK2B (protein tyrosine kinase 2 beta)
- PTPN13 (protein tyrosine phosphatase non-receptor type 13)
- PTPRS (protein tyrosine phosphatase receptor type S)
- RAC3 (Rac family small GTPase 3)
- RHOG (ras homolog family member G)
- RTN4 (reticulon 4)
- S1PR2 (sphingosine-1-phosphate receptor 2)
- SEMA4A (semaphorin 4A)
- SEMA4C (semaphorin 4C)
- SLITRK1 (SLIT and NTRK like family member 1)
- SLITRK2 (SLIT and NTRK like family member 2)
- SLITRK3 (SLIT and NTRK like family member 3)
- SLITRK4 (SLIT and NTRK like family member 4)
- SLITRK5 (SLIT and NTRK like family member 5)
- SLITRK6 (SLIT and NTRK like family member 6)
- SNCA (synuclein alpha)
- SRPX2 (sushi repeat containing protein X-linked 2)
- SYNDIG1 (synapse differentiation inducing 1)
- UBE2M (ubiquitin conjugating enzyme E2 M)
- VSTM5 (V-set and transmembrane domain containing 5)
- WNT3A (Wnt family member 3A)
- WNT5A (Wnt family member 5A)
